Compound: etidocaine
Species: Homo sapiens
Database: DrugCentral

Targets (4):
- KCNK3 (potassium two pore domain channel subfamily K member 3): pIC50 4.41; ion channel
- SCN2A (sodium voltage-gated channel alpha subunit 2): blocker; mechanism of action; ion channel
- SCN4A (sodium voltage-gated channel alpha subunit 4): blocker; mechanism of action; ion channel
- SCN5A (sodium voltage-gated channel alpha subunit 5): blocker; mechanism of action; ion channel
